Organism: Homo sapiens
Source: Enrichr library BioPlex 2017
Set type: proteins that physically interact with the named protein or belong to its complex
Resource: http://bioplex.hms.harvard.edu/

Genes (16):
- HOOK1 (hook microtubule tethering protein 1)
- KLHL10 (kelch like family member 10)
- RALBP1 (ralA binding protein 1)
- IFT57 (intraflagellar transport 57)
- KLHL20 (kelch like family member 20)
- SYCE3 (synaptonemal complex central element protein 3)
- ZC4H2 (zinc finger C4H2-type containing)
- COMTD1 (catechol-O-methyltransferase domain containing 1)
- FHIP1B (FHF complex subunit HOOK interacting protein 1B)
- FNTB (farnesyltransferase, CAAX box, subunit beta)
- MTMR4 (myotubularin related protein 4)
- TNFSF13B (TNF superfamily member 13b)
- FHIP1A (FHF complex subunit HOOK interacting protein 1A)
- AKTIP (AKT interacting protein)
- NCAPH2 (non-SMC condensin II complex subunit H2)
- CDC16 (cell division cycle 16)

Set: HOOK3
